# central nervous system (part 2 of 4)

Organism: Danio rerio
Source: Alliance of Genome Resources curated wild-type expression
Aspect: zebrafish anatomy
Further genes annotated only to more specific terms: 5321

The brain and spinal cord.

Genes expressed here, continued:
- sorl1: (Larval:Protruding-mouth, RNA in situ) PMID:27535807
- rab40c: (Hatching:Long-pec, RNA in situ); (Segmentation:20-25 somites, RNA in situ); 6 more
- dld: (Hatching:Long-pec, RNA in situ) PMID:23720232
- pbx1a: (Pharyngula:Prim-5, RNA in situ); (Pharyngula:High-pec, RNA in situ); 5 more
- dap3: (Pharyngula:Prim-25, RNA in situ); (Pharyngula:High-pec, RNA in situ); 2 more
- negr1 (neuronal growth regulator 1): (Pharyngula:Prim-5, RNA in situ) PMID:38540422
- rnaseh2b: (Segmentation:14-19 somites, RNA in situ)
- prune2: (Pharyngula:Prim-5, RNA in situ) PMID:28300657
- slc30a7: (Segmentation:14-19 somites, RNA in situ)
- ywhag1: (Hatching:Long-pec, RNA in situ); (Pharyngula:High-pec, RNA in situ)
- klf6a: (Pharyngula:High-pec, RNA in situ); (Hatching:Long-pec, RNA in situ)
- rogdi: (Pharyngula:High-pec, RNA in situ); (Larval:Day 5, RNA in situ); 1 more
- hmgb2a: (Hatching:Long-pec, RNA in situ) PMID:20804857
- trim33: (Pharyngula:Prim-5, RNA in situ) PMID:16914492
- im:7142667: (Segmentation:20-25 somites, RNA in situ); (Segmentation:26+ somites, RNA in situ); 6 more
- casz1: (Segmentation:14-19 somites, RNA in situ)
- hoxa10b: (Pharyngula:Prim-5, RNA in situ) PMID:21787766
- kcnip3b: (Pharyngula:High-pec, RNA in situ); (Hatching:Long-pec, RNA in situ)
- hif1an: (Pharyngula:Prim-5, RNA in situ); (Segmentation:20-25 somites, RNA in situ); 1 more
- elavl4 (ELAV like RNA binding protein 4): (Pharyngula:Prim-25, RNA in situ); (Segmentation:26+ somites, RNA in situ); 8 more
- snap25b: (Hatching:Long-pec, RNA in situ); (Larval:Day 5, RNA in situ); 1 more
- fads2 (fatty acid desaturase 2): (Larval:Day 5, RNA in situ)
- gng2: (Pharyngula:Prim-15, RNA in situ); (Segmentation:14-19 somites, RNA in situ) PMID:16537812; 10 more
- rab8b: (Segmentation:14-19 somites, RNA in situ) PMID:24035388; (Pharyngula:Prim-5, RNA in situ) PMID:24035388; 1 more
- actn1: (Segmentation:10-13 somites, RNA in situ) PMID:22253474
- her4.5: (Hatching:Long-pec, RNA in situ); (Segmentation:26+ somites, RNA in situ); 6 more
- col15a1a: (Segmentation:26+ somites, RNA in situ); (Segmentation:20-25 somites, RNA in situ); 1 more
- notch1b (notch receptor 1b): (Pharyngula:Prim-25, RNA in situ); (Segmentation:20-25 somites, RNA in situ); 8 more
- lhfpl3: (Larval:Day 5, RNA in situ); (Pharyngula:Prim-5, RNA in situ); 6 more
- im:7155668: (Hatching:Long-pec, RNA in situ); (Pharyngula:High-pec, RNA in situ)
- ccng2: (Hatching:Long-pec, RNA in situ); (Pharyngula:Prim-5, RNA in situ); 5 more
- per3: (Hatching:Pec-fin, RNA in situ) PMID:10894777; (Pharyngula:Prim-5, RNA in situ) PMID:10894777; 6 more
- cntfr: (Hatching:Long-pec, RNA in situ); (Pharyngula:High-pec, RNA in situ)
- lrfn5b: (Pharyngula:Prim-5, RNA in situ); (Pharyngula:Prim-25, RNA in situ); 5 more
- rhov: (Hatching:Long-pec, RNA in situ); (Pharyngula:High-pec, RNA in situ); 2 more
- lbr: (Segmentation:26+ somites, RNA in situ); (Pharyngula:Prim-5, RNA in situ); 4 more
- gria4b: (Larval:Day 5, RNA in situ)
- grb2b: (Segmentation:26+ somites, RNA in situ); (Pharyngula:Prim-5, RNA in situ); 5 more
- msh6: (Segmentation:14-19 somites, RNA in situ); (Pharyngula:Prim-25, RNA in situ); 3 more
- fgfr1a (fibroblast growth factor receptor 1a): (Pharyngula:Prim-5, RNA in situ) PMID:14516681
- im:7144838 (im:7144838): (Pharyngula:High-pec, RNA in situ); (Pharyngula:Prim-5, RNA in situ); 5 more
- heg1: (Segmentation:20-25 somites, RNA in situ); (Segmentation:26+ somites, RNA in situ); 1 more
- axin2: (Segmentation:20-25 somites, RNA in situ); (Segmentation:20-25 somites, RNA in situ) PMID:17678853; 18 more
- hmgb3b: (Pharyngula:Prim-5, RNA in situ) PMID:20804857
- evx2: (Pharyngula:Prim-5, RNA in situ) PMID:33994355
- pak1: (Pharyngula:Prim-15, RNA in situ); (Pharyngula:High-pec, RNA in situ); 8 more
- scn1laa: (Larval:Days 7-13, RNA in situ) PMID:24002024; (Larval:Protruding-mouth, RNA in situ) PMID:24002024
- im:7138446: (Pharyngula:Prim-15, RNA in situ); (Pharyngula:Prim-25, RNA in situ); 5 more
- hmgcs1: (Larval:Day 5, RNA in situ)
- sox19b: (Pharyngula:High-pec, RNA in situ); (Segmentation:14-19 somites, RNA in situ); 10 more
- cdkn1ca (cyclin dependent kinase inhibitor 1Ca): (Hatching:Long-pec, RNA in situ); (Pharyngula:High-pec, RNA in situ); 2 more
- nt5dc2: (Segmentation:14-19 somites, RNA in situ); (Pharyngula:Prim-15, RNA in situ); 6 more
- raph1b (Ras association (RalGDS/AF-6) and pleckstrin homology domains 1b): (Segmentation:20-25 somites, RNA in situ); (Segmentation:26+ somites, RNA in situ); 1 more
- hoxc12b: (Segmentation:26+ somites, RNA in situ); (Pharyngula:Prim-25, RNA in situ); 6 more
- her12: (Segmentation:10-13 somites, RNA in situ) PMID:17274976; (Segmentation:20-25 somites, RNA in situ); 4 more
- mbpa: (Larval:Day 5, RNA in situ) PMID:25533341; (Larval:Day 5, RNA in situ) PMID:23720232; 15 more
- gng7: (Pharyngula:Prim-15, RNA in situ); (Segmentation:26+ somites, RNA in situ); 5 more
- sapcd2: (Segmentation:20-25 somites, RNA in situ); (Pharyngula:Prim-5, RNA in situ); 8 more
- trim46a: (Gastrula:Bud, RNA in situ) PMID:33717417
- cadm3: (Pharyngula:Prim-5, RNA in situ) PMID:18095341
- zp2.6: (Segmentation:14-19 somites, RNA in situ)
- zic3: (Pharyngula:Prim-25, RNA in situ)
- fnbp1l: (Pharyngula:Prim-15, RNA in situ); (Segmentation:20-25 somites, RNA in situ); 5 more
- mapk8ip3: (Hatching:Long-pec, RNA in situ) PMID:23468645
- htr1aa: (Hatching:Long-pec, RNA in situ) PMID:27703173; (Pharyngula:Prim-5, RNA in situ) PMID:27703173; 1 more
- atp1b3a: (Hatching:Long-pec, RNA in situ); (Pharyngula:High-pec, RNA in situ); 1 more
- chd3: (Pharyngula:Prim-5, RNA in situ) PMID:24779377
- arhgap1: (Pharyngula:Prim-15, RNA in situ); (Pharyngula:Prim-25, RNA in situ); 3 more
- coxfa4b: (Pharyngula:Prim-15, RNA in situ); (Pharyngula:Prim-25, RNA in situ); 3 more
- gli3 (GLI family zinc finger 3): (Pharyngula:Prim-5, RNA in situ) PMID:19517571
- fam49al: (Hatching:Long-pec, RNA in situ); (Pharyngula:Prim-15, RNA in situ); 2 more
- her15.1: (Pharyngula:High-pec, RNA in situ); (Pharyngula:Prim-25, RNA in situ); 5 more
- atp6v0cb: (Pharyngula:Prim-25, RNA in situ); (Pharyngula:Prim-5, RNA in situ); 3 more
- foxp1b: (Hatching:Long-pec, RNA in situ) PMID:17876603; (Pharyngula:Prim-5, RNA in situ) PMID:17876603; 3 more
- sel1l (SEL1L adaptor subunit of SYVN1 ubiquitin ligase): (Hatching:Long-pec, RNA in situ) PMID:29215726; (Pharyngula:Prim-5, RNA in situ) PMID:29215726; 1 more
- hmgb3a: (Pharyngula:Prim-5, RNA in situ) PMID:20804857; (Hatching:Long-pec, RNA in situ) PMID:20804857
- iglon5: (Pharyngula:High-pec, RNA in situ); (Pharyngula:Prim-5, RNA in situ); 6 more
- oip5-as1: (Larval:Protruding-mouth, RNA in situ) PMID:22196729
- pou3f1: (Larval:Day 4, RNA in situ) PMID:32745624; (Pharyngula:Prim-5, RNA in situ); 6 more
- myclb: (Pharyngula:Prim-5, RNA in situ) PMID:24643012
- pax2a: (Segmentation:14-19 somites, RNA in situ) PMID:16210319
- chn1: (Pharyngula:Prim-25, RNA in situ); (Pharyngula:Prim-15, RNA in situ); 2 more
- necap1: (Pharyngula:High-pec, RNA in situ); (Hatching:Long-pec, RNA in situ); 5 more
- pak5: (Larval:Protruding-mouth, RNA in situ) PMID:17573532
- reep1: (Larval:Day 5, RNA in situ) PMID:36834939; (Larval:Day 4, RNA in situ) PMID:36834939; 2 more
- usp20 (ubiquitin specific peptidase 20): (Pharyngula:Prim-25, RNA in situ); (Segmentation:26+ somites, RNA in situ); 6 more
- ccnd1: (Pharyngula:Prim-5, RT-PCR) PMID:21546908; (Pharyngula:Prim-5, RNA in situ) PMID:23902762; 1 more
- gid8b: (Segmentation:14-19 somites, RNA in situ)
- zic5: (Segmentation:14-19 somites, RNA in situ); (Pharyngula:Prim-25, RNA in situ); 4 more
- cbfa2t2: (Segmentation:20-25 somites, RNA in situ); (Pharyngula:Prim-15, RNA in situ); 6 more
- ptena: (Larval:Day 5, RNA in situ) PMID:16193492; (Hatching:Long-pec, RNA in situ) PMID:16193492
- qki2: (Hatching:Long-pec, RNA in situ); (Pharyngula:High-pec, RNA in situ); 1 more
- tmem237a: (Pharyngula:Prim-5, RNA in situ) PMID:22152675
- tacc2: (Pharyngula:Prim-15, RNA in situ); (Segmentation:26+ somites, RNA in situ); 4 more
- kif3cb: (Pharyngula:Prim-5, RNA in situ) PMID:28855254; (Larval:Protruding-mouth, RNA in situ) PMID:28855254
- aldocb: (Pharyngula:Prim-25, RNA in situ); (Hatching:Long-pec, RNA in situ); 1 more
- stmn1b: (Pharyngula:High-pec, RNA in situ); (Pharyngula:Prim-15, RNA in situ); 5 more
- sb:cb322: (Segmentation:20-25 somites, RNA in situ); (Pharyngula:High-pec, RNA in situ); 5 more
- mns1 (meiosis-specific nuclear structural 1): (Pharyngula:High-pec, RNA in situ); (Hatching:Long-pec, RNA in situ)
- cdc34b: (Pharyngula:Prim-5, RNA in situ); (Segmentation:20-25 somites, RNA in situ)
- ncapg: (Larval:Protruding-mouth, RNA in situ) PMID:19586528; (Larval:Day 5, RNA in situ) PMID:19586528; 5 more
- btbd6a: (Segmentation:26+ somites, RNA in situ) PMID:20080956; (Segmentation:1-4 somites, RNA in situ) PMID:20080956; 5 more
- nox5: (Hatching:Long-pec, RNA in situ) PMID:33784990; (Pharyngula:Prim-5, RNA in situ) PMID:33784990
- tube1 (tubulin, epsilon 1): (Pharyngula:Prim-25, RNA in situ); (Pharyngula:Prim-15, RNA in situ); 5 more
- mibp: (Segmentation:20-25 somites, RNA in situ); (Pharyngula:Prim-15, RNA in situ); 4 more
- fancf: (Segmentation:14-19 somites, RNA in situ) PMID:19101574; (Pharyngula:Prim-5, RNA in situ) PMID:19101574
- lats2: (Segmentation:1-4 somites, RNA in situ) PMID:19842174
- katnal1: (Pharyngula:Prim-5, RNA in situ); (Segmentation:20-25 somites, RNA in situ); 3 more
- sb:eu383: (Hatching:Long-pec, RNA in situ); (Segmentation:20-25 somites, RNA in situ); 5 more
- sgce: (Hatching:Long-pec, RNA in situ); (Segmentation:20-25 somites, RNA in situ); 6 more
- siah2l: (Hatching:Long-pec, RNA in situ) PMID:31189662; (Pharyngula:Prim-5, RNA in situ) PMID:31189662; 1 more
- smap1 (small ArfGAP 1): (Larval:Protruding-mouth, RNA in situ); (Hatching:Long-pec, RNA in situ); 1 more
- vamp2: (Larval:Day 5, RNA in situ)
- kpnb1: (Pharyngula:Prim-5, RNA in situ)
- cd276: (Hatching:Pec-fin, RNA in situ) PMID:25490391; (Larval:Protruding-mouth, RNA in situ) PMID:25490391
- her4.3: (Hatching:Long-pec, RNA in situ) PMID:21060795
- ptenb: (Larval:Day 5, RNA in situ) PMID:16193492
- sypb: (Larval:Protruding-mouth, RNA in situ) PMID:16571769
- pcgf1: (Segmentation:14-19 somites, RNA in situ) PMID:33575252
- cxcl12a: (Hatching:Long-pec, RNA in situ) PMID:17267551
- acbd7: (Pharyngula:Prim-25, RNA in situ); (Pharyngula:High-pec, RNA in situ); 2 more
- myt1lb: (Hatching:Long-pec, RNA in situ) PMID:28859103
- sox11a: (Pharyngula:High-pec, RNA in situ); (Pharyngula:Prim-5, RNA in situ); 3 more
- rassf7b: (Segmentation:26+ somites, RNA in situ); (Pharyngula:Prim-5, RNA in situ); 1 more
- srrm4: (Pharyngula:Prim-15, RNA in situ); (Pharyngula:Prim-25, RNA in situ); 2 more
- bcl2l10: (Hatching:Long-pec, RNA in situ); (Pharyngula:High-pec, RNA in situ); 3 more
- dennd6b: (Pharyngula:High-pec, RNA in situ); (Hatching:Long-pec, RNA in situ)
- sulf1: (Segmentation:5-9 somites, RNA in situ) PMID:20981828
- fgfr2: (Segmentation:14-19 somites, RNA in situ); (Segmentation:20-25 somites, RNA in situ); 6 more
- uncx4.1: (Hatching:Long-pec, RNA in situ) PMID:31193955
- arfip2a (ARF interacting protein 2a): (Hatching:Long-pec, RNA in situ); (Pharyngula:Prim-25, RNA in situ); 5 more
- brd4: (Segmentation:20-25 somites, RNA in situ) PMID:18498094; (Pharyngula:Prim-5, RNA in situ) PMID:18498094; 2 more
- llgl1: (Hatching:Long-pec, RNA in situ) PMID:22492354; (Pharyngula:Prim-5, RNA in situ) PMID:22492354; 1 more
- ppp3cb: (Pharyngula:Prim-25, RNA in situ); (Pharyngula:Prim-5, RNA in situ); 6 more
- plp1a: (Larval:Day 4, RNA in situ) PMID:40653029; (Larval:Day 4, RNA in situ) PMID:25488883; 2 more
- oprm1: (Larval:Days 14-20, RNA in situ) PMID:17428610; (Hatching:Long-pec, immunohistochemistry) PMID:29301275
- gnao1b: (Larval:Day 5, RNA in situ); (Pharyngula:High-pec, RNA in situ); 1 more
- sfxn1: (Segmentation:14-19 somites, RNA in situ); (Pharyngula:Prim-5, RNA in situ); 2 more
- prox1a: (Pharyngula:Prim-25, RNA in situ) PMID:31697936
- rab3c: (Pharyngula:Prim-5, RNA in situ)
- rac3a: (Pharyngula:High-pec, RNA in situ); (Hatching:Long-pec, RNA in situ)
- tle3b: (Pharyngula:Prim-5, RNA in situ); (Segmentation:20-25 somites, RNA in situ); 6 more
- ckmt1: (Pharyngula:Prim-25, RNA in situ); (Hatching:Long-pec, RNA in situ); 6 more
- rcan3: (Larval:Day 5, RNA in situ); (Pharyngula:High-pec, RNA in situ); 3 more
- hoxc10a: (Pharyngula:Prim-5, RNA in situ) PMID:21787766
- irx3a: (Segmentation:14-19 somites, RNA in situ) PMID:15580554
- raraa: (Segmentation:14-19 somites, RNA in situ) PMID:21787766
- prnprs3: (Segmentation:14-19 somites, RNA in situ) PMID:16352647; (Hatching:Long-pec, RNA in situ) PMID:23523635; 3 more
- gper1: (Segmentation:14-19 somites, RNA in situ) PMID:23583372
- wu:fb71f10: (Pharyngula:Prim-5, RNA in situ); (Pharyngula:Prim-25, RNA in situ); 1 more
- plp1b (proteolipid protein 1b): (Larval:Day 5, RNA in situ) PMID:30399334
- eps8a: (Pharyngula:High-pec, RNA in situ); (Hatching:Long-pec, RNA in situ)
- sncgb: (Hatching:Long-pec, RNA in situ); (Pharyngula:High-pec, RNA in situ); 6 more
- raly: (Segmentation:20-25 somites, RNA in situ); (Segmentation:26+ somites, RNA in situ); 1 more
- hoxa9b: (Pharyngula:Prim-5, RNA in situ) PMID:21787766
- desi1a: (Pharyngula:Prim-25, RNA in situ); (Pharyngula:High-pec, RNA in situ); 2 more
- ctbp2a: (Pharyngula:Prim-5, RNA in situ); (Segmentation:26+ somites, RNA in situ); 1 more
- ipo5: (Segmentation:14-19 somites, RNA in situ)
- dazap2: (Pharyngula:Prim-5, RNA in situ); (Segmentation:26+ somites, RNA in situ); 5 more
- slc16a1b: (Pharyngula:High-pec, RNA in situ); (Pharyngula:Prim-15, RNA in situ); 6 more
- kcnb1: (Larval:Day 6, immunohistochemistry) PMID:40332468
- epb41l3a: (Segmentation:20-25 somites, RNA in situ); (Pharyngula:Prim-15, RNA in situ); 3 more
- pank1b: (Pharyngula:Prim-25, RNA in situ); (Pharyngula:High-pec, RNA in situ); 5 more
- dtnbp1a: (Pharyngula:Prim-25, RNA in situ); (Hatching:Long-pec, RNA in situ); 2 more
- wdr46: (Pharyngula:Prim-25, RNA in situ); (Pharyngula:Prim-15, RNA in situ)
- lrrc3b (leucine rich repeat containing 3B): (Hatching:Pec-fin, RNA in situ) PMID:25490391
- foxp2: (Hatching:Long-pec, RNA in situ) PMID:22937139
- pde10a: (Pharyngula:High-pec, RNA in situ); (Hatching:Long-pec, RNA in situ)
- pak2b: (Pharyngula:High-pec, RNA in situ) PMID:17573532
- ptch2: (Pharyngula:Prim-25, RNA in situ); (Hatching:Long-pec, RNA in situ); 10 more
- aco2: (Segmentation:26+ somites, RNA in situ); (Segmentation:20-25 somites, RNA in situ); 1 more
- shha: (Pharyngula:Prim-5, RNA in situ) PMID:24469395; (Pharyngula:Prim-5, RNA in situ) PMID:21360790; 6 more
- shroom2a: (Pharyngula:Prim-25, RNA in situ); (Segmentation:26+ somites, RNA in situ); 5 more
- im:7137116: (Pharyngula:Prim-15, RNA in situ); (Pharyngula:Prim-25, RNA in situ); 5 more
- snx14 (sorting nexin 14): (Hatching:Long-pec, RNA in situ) PMID:25848753
- vezf1a: (Pharyngula:Prim-15, RNA in situ); (Segmentation:26+ somites, RNA in situ); 6 more
- dync2h1: (Larval:Protruding-mouth, RNA in situ) PMID:19474410
- tlcd3ba: (Hatching:Long-pec, RNA in situ); (Pharyngula:High-pec, RNA in situ); 2 more
- mpped2: (Pharyngula:High-pec, RNA in situ); (Hatching:Long-pec, RNA in situ)
- chst1: (Hatching:Long-pec, RNA in situ); (Pharyngula:High-pec, RNA in situ)
- dscama: (Pharyngula:Prim-5, RNA in situ) PMID:15708557; (Pharyngula:Prim-5, RNA in situ) PMID:34136475; 4 more
- sb:cb222: (Pharyngula:Prim-15, RNA in situ); (Segmentation:26+ somites, RNA in situ); 6 more
- her2 (hairy-related 2): (Pharyngula:Prim-5, RNA in situ) PMID:25446033
- ankrd46b: (Larval:Day 5, RNA in situ); (Pharyngula:Prim-25, RNA in situ); 2 more
- dock7: (Segmentation:26+ somites, RNA in situ); (Hatching:Long-pec, RNA in situ); 5 more
- fzd1: (Segmentation:14-19 somites, RNA in situ) PMID:23349976; (Pharyngula:Prim-15, RNA in situ) PMID:23349976
- trim8a: (Pharyngula:Prim-15, RNA in situ) PMID:23118857; (Hatching:Long-pec, RNA in situ) PMID:23118857
- mcm6: (Segmentation:14-19 somites, RNA in situ)
- prickle2b: (Pharyngula:High-pec, RNA in situ); (Hatching:Long-pec, RNA in situ)
- lin7b: (Segmentation:26+ somites, RNA in situ); (Pharyngula:Prim-25, RNA in situ); 5 more
- slc12a4: (Pharyngula:High-pec, RNA in situ); (Segmentation:26+ somites, RNA in situ); 5 more
- lrrn1: (Pharyngula:Prim-25, RNA in situ); (Segmentation:26+ somites, RNA in situ); 3 more
- mcm3: (Pharyngula:Prim-25, RNA in situ); (Segmentation:26+ somites, RNA in situ); 4 more
- arf5: (Segmentation:14-19 somites, RNA in situ)
- wnk1a: (Pharyngula:Prim-15, RNA in situ) PMID:25171174; (Pharyngula:Prim-5, RNA in situ) PMID:25171174; 1 more
- scg2b: (Pharyngula:Prim-5, RNA in situ) PMID:29757409
- larp6a: (Pharyngula:Prim-25, RNA in situ); (Pharyngula:Prim-5, RNA in situ); 3 more
- mdh1aa: (Pharyngula:Prim-5, RNA in situ); (Pharyngula:High-pec, RNA in situ); 6 more
- memo1: (Segmentation:26+ somites, RNA in situ); (Pharyngula:Prim-5, RNA in situ); 5 more
- atp1b2a: (Pharyngula:Prim-25, RNA in situ); (Segmentation:20-25 somites, RNA in situ); 3 more
- sb:cb172 (sb:cb172): (Pharyngula:High-pec, RNA in situ); (Hatching:Long-pec, RNA in situ); 2 more
- g2e3: (Pharyngula:Prim-25, RNA in situ); (Pharyngula:Prim-15, RNA in situ)
- l1cama: (Pharyngula:Prim-5, RNA in situ); (Pharyngula:Prim-15, RNA in situ) PMID:22715949
- kcnn1b: (Pharyngula:Prim-5, RNA in situ) PMID:33728688
- acsl4a: (Pharyngula:High-pec, RNA in situ); (Pharyngula:Prim-5, RNA in situ); 8 more
- sh3glb2b: (Pharyngula:High-pec, RNA in situ); (Pharyngula:Prim-15, RNA in situ); 6 more
- map1lc3b: (Pharyngula:Prim-15, RNA in situ); (Pharyngula:Prim-25, RNA in situ)
- wu:fb17b11: (Pharyngula:Prim-5, RNA in situ); (Segmentation:20-25 somites, RNA in situ); 2 more
- rassf2a: (Pharyngula:Prim-5, RNA in situ); (Pharyngula:Prim-25, RNA in situ); 6 more
- rab14: (Pharyngula:High-pec, RNA in situ); (Pharyngula:Prim-25, RNA in situ); 2 more
- selenoh: (Pharyngula:Prim-25, RNA in situ); (Segmentation:20-25 somites, RNA in situ); 6 more
- si:ch211-132d3.4: (Larval:Protruding-mouth, RNA in situ); (Pharyngula:Prim-25, RNA in situ); 1 more
- mpz: (Larval:Day 4, RT-PCR) PMID:22384214; (Larval:Protruding-mouth, RNA in situ) PMID:16839543
- lama1: (Pharyngula:Prim-5, RNA in situ) PMID:27856309
- oxr1b: (Pharyngula:Prim-5, RNA in situ) PMID:23567754; (Larval:Day 5, RNA in situ) PMID:23567754; 4 more
- dag1: (Segmentation:14-19 somites, RNA in situ); (Segmentation:5-9 somites, RNA in situ) PMID:12091319; 7 more
- pax7a (paired box 7a): (Larval:Protruding-mouth, RNA in situ) PMID:26042028
- cercam: (Hatching:Long-pec, RNA in situ); (Pharyngula:Prim-25, RNA in situ); 5 more
- adgrv1: (Segmentation:14-19 somites, RNA in situ)
- ypel3: (Pharyngula:Prim-5, RNA in situ) PMID:32544203
- cib2: (Pharyngula:Prim-25, RNA in situ); (Pharyngula:High-pec, RNA in situ); 2 more
- kdm2bb (lysine demethylase 2B b): (Pharyngula:Prim-25, RNA in situ); (Segmentation:26+ somites, RNA in situ); 6 more
- cep290: (Pharyngula:Prim-5, RNA in situ) PMID:16682973
- id2a: (Hatching:Long-pec, RNA in situ); (Segmentation:20-25 somites, RNA in situ); 5 more
- sppl3: (Segmentation:20-25 somites, RNA in situ) PMID:15998642
- pth2ra: (Segmentation:5-9 somites, RNA in situ) PMID:21880859; (Segmentation:14-19 somites, RNA in situ) PMID:21880859; 1 more
- slc6a8: (Segmentation:14-19 somites, RNA in situ) PMID:17486546
- eaf2: (Hatching:Long-pec, RNA in situ) PMID:19380582
- sb:cb68: (Pharyngula:Prim-25, RNA in situ); (Segmentation:14-19 somites, RNA in situ); 1 more
- inab: (Larval:Protruding-mouth, immunohistochemistry) PMID:30387501; (Larval:Days 14-20, immunohistochemistry) PMID:30387501; 4 more
- foxo6a (forkhead box O6 a): (Pharyngula:Prim-5, RNA in situ) PMID:28154937
- rrm1: (Segmentation:20-25 somites, RNA in situ); (Pharyngula:Prim-15, RNA in situ); 6 more
- ift70: (Pharyngula:Prim-5, RNA in situ) PMID:17761526
- hoxd4a: (Pharyngula:Prim-5, RNA in situ) PMID:23554940; (Pharyngula:Prim-5, RNA in situ); 7 more
- wnt1: (Segmentation:1-4 somites, RNA in situ) PMID:22466506; (Segmentation:5-9 somites, RNA in situ) PMID:22466506
- calr: (Hatching:Long-pec, RNA in situ); (Segmentation:20-25 somites, RNA in situ); 3 more
- tead1a: (Pharyngula:Prim-25, RNA in situ); (Pharyngula:High-pec, RNA in situ); 2 more
- ildr2b: (Segmentation:14-19 somites, RNA in situ); (Pharyngula:Prim-5, RNA in situ); 6 more
- im:7152348: (Pharyngula:Prim-5, RNA in situ); (Segmentation:14-19 somites, RNA in situ); 4 more
- ocrl: (Pharyngula:Prim-5, RNA in situ) PMID:22210625; (Larval:Protruding-mouth, RNA in situ) PMID:22210625
- scamp5a: (Hatching:Long-pec, RNA in situ); (Pharyngula:Prim-15, RNA in situ); 5 more
- rpl36a: (Hatching:Long-pec, RNA in situ) PMID:23697888
- abcc5: (Larval:Day 4, RNA in situ) PMID:24836561
- siah1: (Hatching:Long-pec, RNA in situ); (Hatching:Long-pec, RNA in situ) PMID:31189662; 8 more
- puf60a: (Pharyngula:Prim-5, RNA in situ)
- pdgfaa: (Segmentation:26+ somites, RNA in situ); (Segmentation:20-25 somites, RNA in situ); 4 more
- hoxc6a: (Segmentation:10-13 somites, RNA in situ) PMID:9799433; (Pharyngula:Prim-5, RNA in situ) PMID:21787766
- hoxa11b: (Segmentation:14-19 somites, RNA in situ)
- ctnnbip1: (Hatching:Long-pec, RNA in situ); (Segmentation:20-25 somites, RNA in situ); 5 more
- meis3: (Segmentation:20-25 somites, RNA in situ)
- sacs (sacsin molecular chaperone): (Larval:Protruding-mouth, RNA in situ) PMID:39778749
- pafah1b1b: (Pharyngula:Prim-5, RNA in situ) PMID:19822223
- tk1: (Segmentation:20-25 somites, RNA in situ); (Segmentation:26+ somites, RNA in situ); 5 more
- ankrd12: (Pharyngula:Prim-15, RNA in situ); (Pharyngula:High-pec, RNA in situ); 2 more
- myca: (Pharyngula:Prim-5, RNA in situ) PMID:24643012
- stmn2a (stathmin 2a): (Pharyngula:Prim-15, RNA in situ); (Segmentation:20-25 somites, RNA in situ); 3 more
- marchf5: (Gastrula:Bud, RNA in situ) PMID:31910335; (Segmentation:5-9 somites, RNA in situ) PMID:31910335
- scrt2: (Pharyngula:Prim-25, RNA in situ) PMID:21448584; (Pharyngula:Prim-5, RNA in situ) PMID:21448584
- si:ch211-113c15.1: (Pharyngula:Prim-5, RNA in situ); (Segmentation:26+ somites, RNA in situ); 1 more
- itga6a: (Segmentation:14-19 somites, RNA in situ); (Pharyngula:Prim-15, RNA in situ); 4 more
- pou2f2b: (Segmentation:26+ somites, RNA in situ); (Segmentation:20-25 somites, RNA in situ); 5 more
- fkbp3: (Pharyngula:Prim-5, RNA in situ); (Segmentation:26+ somites, RNA in situ); 1 more
- sbno1: (Segmentation:10-13 somites, RNA in situ) PMID:20503374; (Segmentation:1-4 somites, RNA in situ) PMID:20503374
- smox: (Segmentation:20-25 somites, RNA in situ); (Segmentation:26+ somites, RNA in situ); 5 more
- calb2b: (Pharyngula:Prim-5, RNA in situ); (Larval:Protruding-mouth, RNA in situ); 3 more
- slc2a11l (solute carrier family 2 member 11, like): (Larval:Protruding-mouth, RNA in situ) PMID:19458281
- arnt2: (Pharyngula:Prim-25, RNA in situ) PMID:12151636; (Hatching:Long-pec, RNA in situ) PMID:12151636
- elob: (Pharyngula:Prim-5, RNA in situ); (Pharyngula:Prim-15, RNA in situ); 5 more
- inf2 (inverted formin 2): (Larval:Protruding-mouth, immunohistochemistry) PMID:26086034; (Pharyngula:Prim-5, RNA in situ) PMID:26086034
- fzd3a (frizzled class receptor 3a): (Pharyngula:Prim-25, RNA in situ); (Pharyngula:Prim-5, RNA in situ); 6 more
- msi1a: (Pharyngula:Prim-15, RNA in situ); (Hatching:Long-pec, RNA in situ); 3 more
- pacsin3: (Pharyngula:Prim-15, RNA in situ); (Pharyngula:High-pec, RNA in situ); 2 more
- sb:cb793: (Pharyngula:Prim-25, RNA in situ); (Pharyngula:High-pec, RNA in situ); 2 more
- birc5b: (Pharyngula:Prim-5, RNA in situ) PMID:21546908; (Pharyngula:Prim-5, RT-PCR) PMID:21546908
- fzd9b: (Pharyngula:Prim-15, RNA in situ) PMID:23349976
- im:3815824: (Pharyngula:High-pec, RNA in situ); (Hatching:Long-pec, RNA in situ); 5 more
- tmem86a: (Segmentation:26+ somites, RNA in situ); (Pharyngula:Prim-5, RNA in situ); 5 more
- fance: (Segmentation:14-19 somites, RNA in situ) PMID:19101574; (Pharyngula:Prim-5, RNA in situ) PMID:19101574
- adh5: (Segmentation:14-19 somites, RNA in situ) PMID:12622732
- alcamb (activated leukocyte cell adhesion molecule b): (Segmentation:20-25 somites, RNA in situ)
- myo16: (Segmentation:26+ somites, RNA in situ); (Pharyngula:Prim-5, RNA in situ); 3 more
- gna13b: (Larval:Day 4, RNA in situ) PMID:21113681
- pard6gb: (Pharyngula:Prim-15, RNA in situ); (Hatching:Long-pec, RNA in situ); 5 more
- kifbp: (Pharyngula:Prim-5, RNA in situ) PMID:20621975; (Hatching:Long-pec, RNA in situ) PMID:20621975
- sema6ca: (Hatching:Long-pec, RNA in situ) PMID:35465091; (Pharyngula:Prim-25, RNA in situ) PMID:35465091; 1 more
- mycla: (Pharyngula:Prim-5, RNA in situ) PMID:24643012
- fanci: (Segmentation:14-19 somites, RNA in situ) PMID:19101574; (Pharyngula:Prim-5, RNA in situ) PMID:19101574
- crabp2a: (Segmentation:14-19 somites, RNA in situ); (Pharyngula:Prim-15, RNA in situ); 6 more
- atp1a3al: (Pharyngula:Prim-25, RNA in situ); (Hatching:Long-pec, RNA in situ); 2 more
- tsc22d1: (Pharyngula:Prim-15, RNA in situ); (Pharyngula:Prim-25, RNA in situ); 5 more
- disc1: (Pharyngula:Prim-5, RNA in situ) PMID:21859895
- pole2: (Pharyngula:High-pec, RNA in situ); (Segmentation:26+ somites, RNA in situ); 6 more
- galca: (Segmentation:14-19 somites, RNA in situ) PMID:24463171; (Segmentation:20-25 somites, RNA in situ) PMID:24463171
- kitb: (Larval:Protruding-mouth, RNA in situ) PMID:25490391
- si:dkey-56m19.5: (Segmentation:20-25 somites, RNA in situ); (Segmentation:26+ somites, RNA in situ); 2 more
- tbc1d9: (Pharyngula:Prim-25, RNA in situ); (Pharyngula:Prim-5, RNA in situ); 5 more
- pes1: (Pharyngula:Prim-5, RNA in situ) PMID:22872088
- lmf2b: (Pharyngula:Prim-15, RNA in situ); (Segmentation:26+ somites, RNA in situ); 3 more
- grna: (Segmentation:5-9 somites, RNA in situ) PMID:16277664; (Segmentation:20-25 somites, RNA in situ) PMID:16277664; 1 more
- nav3: (Pharyngula:High-pec, RNA in situ); (Hatching:Long-pec, RNA in situ)
- gpm6ab: (Larval:Day 5, RNA in situ); (Pharyngula:Prim-15, RNA in situ); 6 more
- dennd3b: (Pharyngula:Prim-5, RNA in situ) PMID:28274275; (Hatching:Long-pec, RNA in situ) PMID:28274275; 2 more
- cpsf6: (Pharyngula:Prim-5, RNA in situ)
- ndel1a: (Hatching:Long-pec, RNA in situ); (Pharyngula:Prim-25, RNA in situ); 5 more
- hoxc8a: (Pharyngula:Prim-15, RNA in situ); (Segmentation:20-25 somites, RNA in situ); 7 more
- nbeaa: (Pharyngula:Prim-15, RNA in situ); (Hatching:Long-pec, RNA in situ); 2 more
- gdap1 (ganglioside induced differentiation associated protein 1): (Hatching:Long-pec, RNA in situ); (Pharyngula:Prim-15, RNA in situ); 5 more
- atp6v1h: (Pharyngula:High-pec, RNA in situ); (Hatching:Long-pec, RNA in situ)
- kcnj10b: (Pharyngula:Prim-15, RNA in situ) PMID:23471908; (Pharyngula:Prim-25, RNA in situ) PMID:23471908; 2 more
- cacna1da: (Hatching:Long-pec, RNA in situ) PMID:19222870; (Pharyngula:Prim-5, RNA in situ) PMID:19222870
- slirp: (Pharyngula:Prim-25, RNA in situ); (Pharyngula:High-pec, RNA in situ); 2 more
- col18a1a: (Segmentation:14-19 somites, RNA in situ)

Identifier: ZFA:0000012
Synonyms: cns
Parent terms: is a anatomical entity; is a nervous system
Child terms with annotated genes: brain (6084); floor plate (320); spinal cord (1548); ventricular system (553); neuromere (527); grey matter (3); white matter (212); brainstem (940); neuraxis flexure (1); roof plate (26)
